Disease: cerebellar atrophy, developmental delay, and seizures
Species: Caenorhabditis elegans
Database: Alliance of Genome Resources disease annotations
Description: An autosomal recessive intellectual developmental disorder characterized by cerebellar atrophy, seizures, and severe developmental delay, including the inability to walk and speech limited to a few words only, that has material basis in homozygous mutation in the KCNMA1 gene on chromosome 10q22.
Identifier: DOID:0070740
Synonyms: CADEDS
Parent terms: is a autosomal recessive intellectual developmental disorder; is a epilepsy; is a Developmental Disabilities; is a primary cerebellar degeneration
Evidence codes: IEA electronic annotation

Associated genes (1):
- slo-1 (BK channel;Calcium-activated potassium channel slo-1): implicated via orthology, IEA based on KCNMA1 (Hsa)
